parkin-mediated stimulation of mitophagy in response to mitochondrial depolarization (GO:0061734)
Homo sapiens, miEAA, GO Annotations indirect mature

microRNAs (73):
hsa-miR-215-3p, hsa-miR-483-5p, hsa-miR-26b-5p, hsa-miR-6734-3p, hsa-miR-4701-5p, hsa-miR-483-3p, hsa-miR-221-3p, hsa-miR-19b-3p, hsa-miR-143-5p, hsa-miR-3921, hsa-miR-4303, hsa-miR-1307-3p, hsa-miR-548s, hsa-miR-761, hsa-miR-1-3p, hsa-miR-122-5p, hsa-miR-193b-3p, hsa-miR-4430, hsa-miR-1199-5p, hsa-miR-17-3p, hsa-miR-6792-3p, hsa-miR-1303, hsa-miR-19a-3p, hsa-miR-4653-5p, hsa-miR-34a-5p,
hsa-miR-6879-3p, hsa-miR-106b-5p, hsa-miR-3652, hsa-miR-17-5p, hsa-miR-1248, hsa-miR-4638-5p, hsa-miR-4435, hsa-miR-4755-3p, hsa-miR-3667-3p, hsa-miR-1260b, hsa-miR-6826-3p, hsa-miR-484, hsa-miR-3619-5p, hsa-miR-99b-5p, hsa-miR-1237-3p, hsa-miR-106a-5p, hsa-miR-2276-5p, hsa-miR-22-3p, hsa-miR-9-5p, hsa-miR-5698, hsa-miR-3187-3p, hsa-miR-4691-5p, hsa-miR-193b-5p, hsa-miR-92a-3p, hsa-miR-195-3p,
hsa-miR-532-3p, hsa-miR-500b-3p, hsa-miR-675-5p, hsa-miR-6741-3p, hsa-miR-4301, hsa-miR-3156-3p, hsa-miR-3135b, hsa-miR-6868-3p, hsa-miR-6887-3p, hsa-miR-16-5p, hsa-miR-588, hsa-miR-181a-5p, hsa-miR-335-5p, hsa-miR-610, hsa-miR-4279, hsa-miR-6773-3p, hsa-miR-218-5p, hsa-miR-548m, hsa-miR-6795-3p, hsa-miR-93-5p, hsa-miR-504-3p, hsa-miR-6499-3p, hsa-miR-6751-3p
